# Voltage-Gated Calcium Channel Activity Involved In Regulation Of Presynaptic Cytosolic Calcium Levels (GO:0099626) BP

Organism: Homo sapiens
Source: Enrichr library SynGO 2024
Set type: genes with a curated synaptic location or function
Resource: https://www.syngoportal.org/

Genes (9):
CACNB4 HTR1B CACNA1D CACNB2 RIMBP2 TSPOAP1 CACNA1B CACNA1A CACNA1E
